Organism: Sus scrofa
Source: Gene Ontology annotations
Aspect: molecular function
Evidence codes: IBA biological aspect of ancestor; IEA electronic annotation

Genes annotated directly (4):
- MUTYH (mutY DNA glycosylase): enables, IBA
- MSH6 (mutS homolog 6): contributes to, IEA
- RECQL4 (RecQ like helicase 4): enables, IEA
- MSH2 (mutS homolog 2): contributes to, IEA

Further genes annotated to more specific terms (3):
POT1 WRN BLM

GO term: oxidized purine DNA binding
Binding to a DNA region containing an oxidized purine residue.
Identifier: GO:0032357
Synonyms: oxidised purine DNA binding; oxidized purine base DNA binding; oxidized purine nucleobase DNA binding
Parent terms: is a oxidized DNA binding
Child terms with annotated genes: 8-hydroxy-2'-deoxyguanosine DNA binding (3)
